protein refolding
Candida parapsilosis CDC317, Gene Ontology annotations

The process carried out by a cell that restores the biological activity of an unfolded or misfolded protein, using helper proteins such as chaperones.

Identifier: GO:0042026
Parent terms: is a protein folding
Aspect: biological process
Evidence codes: IEA electronic annotation

Genes annotated directly (1):
- HSP104 (chaperone ATPase): acts upstream of or within, IEA
